# pure

Organism: Homo sapiens
Source: Harmonizome dataset GeneRIF Biological Term Annotations
Set type: biological term
Association: gene-biological term associations from literature-supported statements describing functions of genes
Measurement: association by literature curation

Genes (102):
AKR1B10 AKT1 ALK AMH APOE AQP5 ARTN ATL1 ATP1A2 ATXN1 ATXN10 ATXN2 CACNA1A CACNA1G CD2 CGB3 CHMP2B COL1A1 CREB3L1 DBH DHH DMD DNAJB2 DRD2 DSC2
EGFR EIF4E EIF4EBP1 EIF4G1 EPO EPOR ERBB2 ESR1 ESR2 EWSR1 F3 FGFR3 FMR1 FOLH1 FOXP3 FUS GADD45A HGF HLA-DQB1 HLA-DRB1 HOXC13 IL7R ITGA4 ITPR1 KCNJ5
KDR KIF1A KIT KRAS KRT74 KRT85 LRRK2 LYN MAPT MED1 MEFV MMP9 MUC1 NIPA1 NPTX2 NR5A1 OPA1 PDGFB PRKCA PTEN REEP1 REEP2 REG1A ROR2 SCN1A
SNCB SOD1 SOD2 SOX9 SP1 SPAST SPG19 SPG34 SRC SRY SYNE1 TARDBP TAS1R2 TAS1R3 TERT THAP1 TLR8 TP53 TPH2 TREM2 TTBK2 UBQLN2 VDAC1 VEGFA WNT5A
WT1 ZNF366
